Organism: Homo sapiens
Source: Harmonizome dataset HMDB Metabolites of Enzymes
Set type: metabolite
Association: protein-metabolite associations by manual literature curation
Measurement: association by literature curation

Genes (34):
MGLL, MOGAT1, APOC3, LIPA, PNLIPRP2, PNLIPRP1, LIPC, DGAT1, CD36, PNPLA4, APOB, MOGAT2, LIPF, CEL, PNLIP, PLB1, APOA1, DGAT2, PNPLA3, CPT2, LIPE, LPL, SLC27A1, APOA5, P4HB,
MTTP, CPT1A, CES1, APOA4, CPT1B, LIPG, CETP, APOE, MOGAT3

Gene set: TG(18:1(9Z)/18:2(9Z,12Z)/18:4(6Z,9Z,12Z,15Z))
Link: http://www.hmdb.ca/metabolites/HMDB50015
